Organism: Homo sapiens
Source: Enrichr library Rummagene signatures
Set type: gene sets mined from supplementary tables of open-access papers
Resource: https://rummagene.com/

Labelled up (140):
- MYO5C (myosin VC)
- OASL (2'-5'-oligoadenylate synthetase like)
- PSG3 (pregnancy specific beta-1-glycoprotein 3)
- PSG6 (pregnancy specific beta-1-glycoprotein 6)
- MUC3A (mucin 3A, cell surface associated)
- HECW1 (HECT, C2 and WW domain containing E3 ubiquitin protein ligase 1)
- SLC28A3 (solute carrier family 28 member 3)
- NTRK2 (neurotrophic receptor tyrosine kinase 2)
- GEM (GTP binding protein overexpressed in skeletal muscle)
- PSG1 (pregnancy specific beta-1-glycoprotein 1)
- GP1BA (glycoprotein Ib platelet subunit alpha)
- CYP2C19 (cytochrome P450 family 2 subfamily C member 19)
- THBS1 (thrombospondin 1)
- OR10C1 (olfactory receptor family 10 subfamily C member 1)
- MPZL1 (myelin protein zero like 1)
- S100A2 (S100 calcium binding protein A2)
- PSG9 (pregnancy specific beta-1-glycoprotein 9)
- SPAG8 (sperm associated antigen 8)
- TM6SF1 (transmembrane 6 superfamily member 1)
- TNP1 (transition protein 1)
- CDH10 (cadherin 10)
- CSN2 (casein beta)
- MYBPC1 (myosin binding protein C1)
- MUC3B (mucin 3B, cell surface associated)
- RAB2A (RAB2A, member RAS oncogene family)
- IFNA8 (interferon alpha 8)
- TAAR2 (trace amine associated receptor 2)
- PMEPA1 (prostate transmembrane protein, androgen induced 1)
- PLA2G5 (phospholipase A2 group V)
- RPL27A (ribosomal protein L27a)
- IL1B (interleukin 1 beta)
- RHEB (Ras homolog, mTORC1 binding)
- ACRV1 (acrosomal vesicle protein 1)
- CYP2C18 (cytochrome P450 family 2 subfamily C member 18)
- MTAP (methylthioadenosine phosphorylase)
- CYP1A2 (cytochrome P450 family 1 subfamily A member 2)
- TSKS (testis specific serine kinase substrate)
- LTBP2 (latent transforming growth factor beta binding protein 2)
- CD248 (CD248 molecule)
- IFNA13 (interferon alpha 13)
- BGN (biglycan)
- IFNA4 (interferon alpha 4)
- CYP2A6 (cytochrome P450 family 2 subfamily A member 6)
- IFNA14 (interferon alpha 14)
- FGFR2 (fibroblast growth factor receptor 2)
- CEACAM6 (CEA cell adhesion molecule 6)
- EIF4B (eukaryotic translation initiation factor 4B)
- SMARCA2 (SWI/SNF related BAF chromatin remodeling complex subunit ATPase 2)
- CEACAM5 (CEA cell adhesion molecule 5)
- PIK3CD (phosphatidylinositol-4,5-bisphosphate 3-kinase catalytic subunit delta)
- ABCA1 (ATP binding cassette subfamily A member 1)
- AGTR1 (angiotensin II receptor type 1)
- TACR1 (tachykinin receptor 1)
- ATOSB (atos homolog B)
- CEACAM7 (CEA cell adhesion molecule 7)
- PSG8 (pregnancy specific beta-1-glycoprotein 8)
- SCN10A (sodium voltage-gated channel alpha subunit 10)
- ABHD2 (abhydrolase domain containing 2, acylglycerol lipase)
- SPTLC2 (serine palmitoyltransferase long chain base subunit 2)
- PDK4 (pyruvate dehydrogenase kinase 4)
- IFNA17 (interferon alpha 17)
- TCTN2 (tectonic family member 2)
- FBRS (fibrosin)
- ATP8B1 (ATPase phospholipid transporting 8B1)
- PTGS1 (prostaglandin-endoperoxide synthase 1)
- CAPN2 (calpain 2)
- RPL38 (ribosomal protein L38)
- MPP3 (MAGUK p55 scaffold protein 3)
- MCL1 (MCL1 apoptosis regulator, BCL2 family member)
- NR1H3 (nuclear receptor subfamily 1 group H member 3)
- CYP2A7 (cytochrome P450 family 2 subfamily A member 7)
- CYP2C9 (cytochrome P450 family 2 subfamily C member 9)
- TXN (thioredoxin)
- DAO (D-amino acid oxidase)
- IFNA2 (interferon alpha 2)
- HR (HR lysine demethylase and nuclear receptor corepressor)
- PGK1 (phosphoglycerate kinase 1)
- FOXO1 (forkhead box O1)
- KLF4 (KLF transcription factor 4)
- ALDH1B1 (aldehyde dehydrogenase 1 family member B1)
- CORO2B (coronin 2B)
- AP3B2 (adaptor related protein complex 3 subunit beta 2)
- IFNA16 (interferon alpha 16)
- TCN2 (transcobalamin 2)
- SPAM1 (sperm adhesion molecule 1)
- SLC11A1 (solute carrier family 11 member 1)
- CEACAM1 (CEA cell adhesion molecule 1)
- PDLIM4 (PDZ and LIM domain 4)
- RPL37AP8 (ribosomal protein L37a pseudogene 8)
- CNNM1 (cyclin and CBS domain divalent metal cation transport mediator 1)
- IFNA21 (interferon alpha 21)
- IFNA6 (interferon alpha 6)
- IFNA5 (interferon alpha 5)
- SPACDR (sperm acrosome developmental regulator)
- ST3GAL1 (ST3 beta-galactoside alpha-2,3-sialyltransferase 1)
- IFNA10 (interferon alpha 10)
- TAS2R16 (taste 2 receptor member 16)
- SET (SET nuclear proto-oncogene)
- ERAP1 (endoplasmic reticulum aminopeptidase 1)
- DRD5 (dopamine receptor D5)
- FMOD (fibromodulin)
- HSP90B2P (heat shock protein 90 beta family member 2, pseudogene)
- PSG4 (pregnancy specific beta-1-glycoprotein 4)
- IFNA1 (interferon alpha 1)
- IFNA7 (interferon alpha 7)
- ANGPTL4 (angiopoietin like 4)
- JUN (Jun proto-oncogene, AP-1 transcription factor subunit)
- CYP2A13 (cytochrome P450 family 2 subfamily A member 13)
- BLTP3B (bridge-like lipid transfer protein family member 3B)
- VCAM1 (vascular cell adhesion molecule 1)
- G3BP1 (G3BP stress granule assembly factor 1)
- ITGA3 (integrin subunit alpha 3)
- TIE1 (tyrosine kinase with immunoglobulin like and EGF like domains 1)
- MAP3K3 (mitogen-activated protein kinase kinase kinase 3)
- INHBA (inhibin subunit beta A)
- RPL37A (ribosomal protein L37a)
- MYL10 (myosin light chain 10)
- LY6G5C (lymphocyte antigen 6 family member G5C)
- AFF1 (ALF transcription elongation factor 1)
- EIF5B (eukaryotic translation initiation factor 5B)
- GRSF1 (G-rich RNA sequence binding factor 1)
- HSP90B1 (heat shock protein 90 beta family member 1)
- RNF17 (ring finger protein 17)
- PSG7 (pregnancy specific beta-1-glycoprotein 7)
- KCNJ14 (potassium inwardly rectifying channel subfamily J member 14)
- NRCAM (neuronal cell adhesion molecule)
- FEZ2 (fasciculation and elongation protein zeta 2)
- CR1L (complement C3b/C4b receptor 1 like)
- SLCO3A1 (solute carrier organic anion transporter family member 3A1)
- CR1 (complement C3b/C4b receptor 1 (Knops blood group))
- MYL4 (myosin light chain 4)
- PPP3CC (protein phosphatase 3 catalytic subunit gamma)
- IGFBP5 (insulin like growth factor binding protein 5)
- LDLR (low density lipoprotein receptor)
- SHANK2 (SH3 and multiple ankyrin repeat domains 2)
- PSMB2 (proteasome 20S subunit beta 2)
- PPFIBP1 (PPFIB scaffold protein 1)
- CTNNA1 (catenin alpha 1)
- ART1 (ADP-ribosyltransferase 1)
- SETSIP (SET like protein)

Gene list: PMC2763133-729876.f1.xls-ROSI Up 2-Gene Symbol
Study: PMC2763133
